Organism: Homo sapiens
Source: GeneSigDB
Tissue: Lung Not Caner
Study organism: Human
Platform: affy_U133Plus2
Source paper: PMID 18358739, Table1b1

Genes (24):
ADORA2B, CCND1, CREBBP, DUSP1, DUSP6, ETS2, FOSL1, FOSL2, IKBKE, IRAK2, JAK2, JAK3, JUN, NFATC1, NFKB1, NFKBIA, P2RX7, PIK3CG, PRKCD, SCAF11, STAT1, TLR2, TNFAIP3, TOLLIP

Signature: LungNotCaner_Kent08_28genes
Table 1b. Gene expression fold change of significantly regulated microarray genes: signalling pathways group* *Genes shown had 2-fold change and p < 0.01. Gene Affymetrix IDs are shown.
